Disease: combined oxidative phosphorylation deficiency 41
Species: Rattus norvegicus
Database: Alliance of Genome Resources disease annotations
Description: A combined oxidative phosphorylation deficiency that has material basis in homozygous or compound heterozygous mutation in the GATB gene on chromosome 4q31.3.
Identifier: DOID:0112119
Synonyms: COXPD41; GATB-RELATED CONDITION
Parent terms: is a autosomal recessive disease; is a combined oxidative phosphorylation deficiency
Evidence codes: IEA electronic annotation

Associated genes (1):
- Gatb (glutamyl-tRNA amidotransferase subunit B): implicated via orthology, IEA based on GATB (Hsa)
